regulation of hippo signaling
Danio rerio, FishEnrichr library Phenotype GeneRIF Predicted zscore

Set type: genes predicted for the term from their co-expression with genes already linked to it

Genes (91):
cers2b, plxnb2a.1, cdh2, sulf1, cxcl12b, net1, cdon, prdm5, ajuba, pard6gb, hmcn2, mmp2, macf1a, cdh5, pdgfra, wnt5b, vclb, akt2, igf2bp1, plod1a, fn1a, vangl2, dusp6, foxc1b, smo,
dlx3b, myh10, ephb4a, notch3, znf503, itgav, hey1, il6st, fgfr1a, sox5, dld, cd2ap, ptch2, myo18ab, nrarpa, ntn2, krt8, ism1, frem1b, myo1cb, creb3l2, ephb4b, zeb1b, fzd7a, fgfr2,
sox9a, amotl2a, fbn3, ybx1, cemip2, yap1, foxc1a, lfng, gfpt1, kdrl, col18a1a, mvp, cav1, fgf3, lama1, gli2a, ackr3b, adgra2, ednraa, itgb1a, wls, notch1b, klf6a, tfap2c, lamb1a,
rock2a, mmp15b, flncb, fzd2, cnn2, boc, jam3b, lama5, erbb2, itga8, alcamb, angptl2b, hapln1a, gpc4, lrp5, gli2b
